lipoprotein transport
Macaca mulatta, Gene Ontology annotations

The directed movement of any conjugated, water-soluble protein in which the nonprotein group consists of a lipid or lipids, into, out of or within a cell, or between cells, by means of some agent such as a transporter or pore.

Identifier: GO:0042953
Parent terms: is a protein transport; is a lipoprotein localization
Aspect: biological process
Evidence codes: IBA biological aspect of ancestor; IEA electronic annotation

Genes annotated directly (4):
- CD36 (CD36 molecule): involved in, IBA; IEA
- UNC119B (unc-119 lipid binding chaperone B): involved in, IEA; IBA
- APOB (apolipoprotein B): involved in, IBA
- UNC119 (unc-119 lipid binding chaperone): involved in, IEA; IBA

Genes annotated directly: involved in, IEA (5):
- ZDHHC17 (zinc finger DHHC-type palmitoyltransferase 17)
- SURF4 (surfeit 4)
- MIA3 (MIA SH3 domain ER export factor 3)
- VMP1 (vacuole membrane protein 1)
- SAR1B (secretion associated Ras related GTPase 1B)
